# Nevus

Organism: Rattus norvegicus
Source: Rat Genome Database disease ontology annotations
Evidence codes: ISO sequence orthology

A circumscribed stable malformation of the skin and occasionally of the oral mucosa, which is not due to external causes and therefore presumed to be of hereditary origin.

Genes annotated directly (20):
- Ahcy (adenosylhomocysteinase): ISO from ClinVar PMID:25741868
- Ambn (ameloblastin): ISO from ClinVar PMID:25741868
- Ank2 (ankyrin 2): ISO from ClinVar
- Arid1b (AT-rich interaction domain 1B): ISO from ClinVar PMID:23929686
- Atrx (ATRX, chromatin remodeler): ISO from ClinVar PMID:25741868
- Bap1 (BRCA1 associated deubiquitinase 1): ISO from ClinVar
- Braf (B-Raf proto-oncogene, serine/threonine kinase): ISO PMID:25490715
- Ddx3x (DEAD-box helicase 3, X-linked): ISO from ClinVar PMID:22722829
- Dok7 (docking protein 7): ISO from ClinVar PMID:16794080
- Hivep2 (HIVEP zinc finger 2): ISO from ClinVar
- Kat6a (lysine acetyltransferase 6A): ISO from ClinVar PMID:25741868
- Mtap (methylthioadenosine phosphorylase): ISO from CTD PMID:19578365
- Pgm1 (phosphoglucomutase 1): ISO from ClinVar PMID:19625727
- Pik3ca (phosphatidylinositol-4,5-bisphosphate 3-kinase, catalytic subunit alpha): ISO from ClinVar PMID:15647370
- Pla2g6 (phospholipase A2 group VI): ISO from CTD PMID:19578365
- Pqbp1 (polyglutamine binding protein 1): ISO from ClinVar PMID:28492532
- Pten (phosphatase and tensin homolog): ISO from ClinVar PMID:10866302
- Ptpn11 (protein tyrosine phosphatase, non-receptor type 11): ISO from ClinVar PMID:25741868
- Sars2 (seryl-tRNA synthetase 2, mitochondrial): ISO from ClinVar PMID:17576681
- Sos1 (SOS Ras/Rac guanine nucleotide exchange factor 1): ISO from ClinVar PMID:25741868

Shown not to apply (1):
- Braf : no association, ISO PMID:14984580

Further genes annotated to more specific terms (46):
Suz12 Gnaq Irf2bpl Nras Smpd1 Pot1 Stk11 Phip Slc26a3 Smc1a Fmo3 Vars2 Ptch1 Kcnh1 Piezo2 Kras Gna11 Col7a1 Cd3g Glmn Tek Stxbp1 Slc16a2 Kdm5b Nek9
Fgfr3 Ankrd11 Kcnq5 Cdkn2a Hras Chd4 Chd2 Nf1 Igf1r Actb Eed Gnptab H1f4 Usp9x Pik3r1 Snrnp200 Syp Lrrc56 Adamts2 Dync1h1 Acp5

Identifier: DOID:9002969
Synonyms: Nevi; Skin Mole; Skin Moles
Parent terms: is a Nevi and Melanomas
Child terms with annotated genes: CLOVES syndrome (3); epidermal nevus (11); linear nevus sebaceous syndrome (4); dysplastic nevus syndrome (4); Becker Nevus Syndrome (1); Pigmented Nevus (35); Nevus Comedonicus (1)
